Organism: Homo sapiens
Source: miEAA, miRBase Seed family mature

microRNAs (1):
- hsa-miR-12126

microRNA set: ACUUGGG
